RHO GTPases Activate Rhotekin and Rhophilins
Homo sapiens, Harmonizome dataset Reactome Pathways 2024

Link: https://reactome.org/PathwayBrowser/#/R-HSA-5666185
Set type: pathway
Association: protein-pathway associations from curated pathways
Measurement: association by literature curation

Genes (9):
- ROPN1 (rhophilin associated tail protein 1)
- RHOC (ras homolog family member C)
- LIN7B (lin-7 cell polarity scaffold B)
- RTKN (rhotekin)
- RHOB (ras homolog family member B)
- RHPN2 (rhophilin Rho GTPase binding protein 2)
- RHPN1 (rhophilin Rho GTPase binding protein 1)
- RHOA (ras homolog family member A)
- TAX1BP3 (Tax1 binding protein 3)
